Left ventricular aneurysm
Homo sapiens, DisGeNET, all sources

UMLS: C0519097
Class: Disease or Syndrome

Score below 0.1, mostly text-mined (6):
- NPPB (natriuretic peptide B)
- CAD (carbamoyl-phosphate synthetase 2, aspartate transcarbamylase, and dihydroorotase)
- EDN1 (endothelin 1)
- LMNA (lamin A/C)
- NPPA (natriuretic peptide A)
- TNNI3 (troponin I3, cardiac type)
